# TG(18:0/18:3(9Z,12Z,15Z)/22:2(13Z,16Z))

Organism: Homo sapiens
Source: Harmonizome dataset HMDB Metabolites of Enzymes
Set type: metabolite
Association: protein-metabolite associations by manual literature curation
Measurement: association by literature curation

Genes (34):
APOA1 APOA4 APOA5 APOB APOC3 APOE CD36 CEL CES1 CETP CPT1A CPT1B CPT2 DGAT1 DGAT2 LIPA LIPC LIPE LIPF LIPG LPL MGLL MOGAT1 MOGAT2 MOGAT3
MTTP P4HB PLB1 PNLIP PNLIPRP1 PNLIPRP2 PNPLA3 PNPLA4 SLC27A1

Link: http://www.hmdb.ca/metabolites/HMDB45306
